lung-associated mesenchyme development
Xenopus laevis, Gene Ontology annotations

The biological process whose specific outcome is the progression of a lung-associated mesenchyme from an initial condition to its mature state. This process begins with the formation of lung-associated mesenchyme and ends with the mature structure. Lung-associated mesenchyme is the tissue made up of loosely connected mesenchymal cells in the lung.

Identifier: GO:0060484
Synonyms: lung mesenchyme development; pulmonary mesenchyme development
Parent terms: is a mesenchyme development; part of lung development
Aspect: biological process
Evidence codes: ISA sequence alignment

Genes annotated directly (1):
- fgf9.S (fibroblast growth factor 9 S homeolog): acts upstream of or within, ISA PMID:16219985
